Organism: Sus scrofa
Source: Gene Ontology annotations
Aspect: biological process
Evidence codes: IEA electronic annotation

Genes annotated directly (2):
- EREG (epiregulin): involved in, IEA
- HIPK3 (homeodomain interacting protein kinase 3): involved in, IEA

Further genes annotated to more specific terms (29):
RXRA, TAF8, TAF7, TAF2, RARA, NCBP1, NCOA1, POLR2A, TAF5, NCBP2, HLTF, NFKBIZ, TAF4B, NR1H3, TAF13, MED1, FOXE3, ATF4, VDR, TAF3, C5AR1, TAF11, ATF2, TAF12, TAF9,
TAF4, TAF10, ZBTB1, CREB1

GO term: mRNA transcription
The cellular synthesis of messenger RNA (mRNA) from a DNA template.
Identifier: GO:0009299
Synonyms: cellular mRNA transcription
Parent terms: is a DNA-templated transcription; is a mRNA metabolic process
Child terms with annotated genes: mRNA transcription by RNA polymerase II (29)
